Relations of Homo sapiens ABCF2 in MSigDB transcription factor motif sets, through Pathway Commons

ABCF2 has its expression controlled by E2F1; FOXA1; GFI1; GTF3A; HNF4A; LEF1; SOX9; TFDP1.